Structure: medial caudal lobe
Species: Danio rerio
Database: Alliance of Genome Resources curated wild-type expression
Description: Brain structure which is part of the vestibulolateralis lobe of the cerebellum. The medial caudal lobe receives primary octaval (presumably vestibular) as well as lateral line projections. From Neuroanatomy of the Zebrafish Brain.
Identifier: ZFA:0000388
Synonyms: caudal lobe of cerebellum; lobus caudalis cerebelli
Parent terms: is a anatomical entity; is a multi-tissue structure; part of vestibulolateralis lobe
Aspect: zebrafish anatomy

Genes expressed here (49):
- septin8b (septin 8b): (Adult, RNA in situ) PMID:28414113
- opn6b (opsin 6, group member b): (Adult, RNA in situ) PMID:26450929
- calb2b (calbindin 2b): (Adult, RNA in situ) PMID:19371731
- septin5b (septin 5b): (Adult, RNA in situ) PMID:28261064
- slc17a6b (solute carrier family 17 member 6b): (Adult, RNA in situ) PMID:19371731
- septin3 (septin 3): (Adult, RNA in situ) PMID:28261064
- prok2 (prokineticin 2): (Adult, RNA in situ) PMID:20102264
- adcyap1b (adenylate cyclase activating polypeptide 1b): (Adult, immunohistochemistry) PMID:29535004
- anos1b (anosmin 1b): (Adult, RNA in situ) PMID:22472058
- auts2b (activator of transcription and developmental regulator AUTS2 b): (Juvenile:Days 30-44, RNA in situ) PMID:28626003
- atoh1b (atonal bHLH transcription factor 1b): (Larval:Day 5, RNA in situ) PMID:29548943
- mpz (myelin protein zero): (Adult, immunohistochemistry) PMID:21452240
- slc25a14 (solute carrier family 25 member 14): (Adult, RNA in situ) PMID:21464954
- cbln12 (cerebellin 12): (Larval:Day 5, RNA in situ) PMID:29548943
- cdh6 (cadherin 6): (Adult, RNA in situ) PMID:25612302
- znf536 (zinc finger protein 536): (Adult, RNA in situ) PMID:38331943
- eomesa (eomesodermin homolog a): (Adult, RNA in situ) PMID:19371731
- septin8a (septin 8a): (Adult, RNA in situ) PMID:28414113
- opn6a (opsin 6, group member a): (Adult, RNA in situ) PMID:26450929
- th (tyrosine hydroxylase): (Larval:Day 5, RNA in situ) PMID:19603179; (Larval:Days 7-13, RNA in situ) PMID:19603179; 2 more
- opn8b (opsin 8, group member b): (Adult, RNA in situ) PMID:26450929
- grm1b (glutamate metabotropic receptor 1b): (Adult, RNA in situ) PMID:23047810
- opn7b (opsin 7, group member b): (Adult, RNA in situ) PMID:26450929
- opn8a (opsin 8, group member a): (Adult, RNA in situ) PMID:26450929
- anos1a (anosmin 1a): (Adult, RNA in situ) PMID:22472058
- opn7a (opsin 7, group member a): (Adult, RNA in situ) PMID:26450929
- atoh1c (atonal bHLH transcription factor 1c): (Larval:Day 5, RNA in situ) PMID:29548943
- septin5a (septin 5a): (Adult, RNA in situ) PMID:28261064
- ucp2 (uncoupling protein 2): (Adult, RNA in situ) PMID:21464954
- srrm4 (serine/arginine repetitive matrix 4): (Larval:Day 5, RNA in situ) PMID:40053833; (Larval:Day 4, RNA in situ) PMID:40053833; 1 more
- dyrk1aa (dual-specificity tyrosine-(Y)-phosphorylation regulated kinase 1A, a): (Adult, RNA in situ) PMID:34090874
- opn8c (opsin 8, group member c): (Adult, RNA in situ) PMID:26450929
- atxn7 (ataxin 7): (Adult, RNA in situ) PMID:23226359
- fbrsl1 (fibrosin like 1): (Juvenile:Days 30-44, RNA in situ) PMID:28626003
- elavl3 (ELAV like RNA binding protein 3): (Larval:Day 5, RNA in situ) PMID:40053833
- slc17a7a (solute carrier family 17 member 7a): (Larval:Day 6, RNA in situ) PMID:40053833; (Larval:Day 5, RNA in situ) PMID:19371731; 3 more
- barhl1b (BarH like homeobox 1b): (Adult, RNA in situ) PMID:19371731
- kiss1ra (KISS1 receptor a): (Adult, immunohistochemistry) PMID:31471710
- dyrk1ab (dual-specificity tyrosine-(Y)-phosphorylation regulated kinase 1A, b): (Adult, RNA in situ) PMID:34090874
- nr1h3 (nuclear receptor subfamily 1, group H, member 3): (Adult, RNA in situ)
- prr12a (proline rich 12a): (Adult, RNA in situ) PMID:38674426
- pcdh19 (protocadherin 19): (Adult, RNA in situ) PMID:25612302
- slc25a27 (solute carrier family 25 member 27): (Adult, RNA in situ) PMID:21464954
- gabra1 (gamma-aminobutyric acid type A receptor subunit alpha1): (Adult, immunohistochemistry) PMID:18633686
- opn7d (opsin 7, group member d): (Adult, RNA in situ) PMID:26450929
- opn7c (opsin 7, group member c): (Adult, RNA in situ) PMID:26450929
- fat2 (FAT atypical cadherin 2): (Larval:Days 7-13, RNA in situ) PMID:42383708; (Larval:Day 5, RNA in situ) PMID:42383708
- mtbl (metallothionein-B-like): (Adult, RNA in situ) PMID:26571427
- prr12b (proline rich 12b): (Adult, RNA in situ) PMID:38674426
